Limbic Encephalitis
Homo sapiens, DisGeNET, all sources

UMLS: C0338430
Class: Disease or Syndrome

Score 0.1 to 0.3 (1):
- LGI1 (leucine rich glioma inactivated 1)

Score below 0.1, mostly text-mined (26):
- CNTNAP2 (contactin associated protein 2)
- GABBR1 (gamma-aminobutyric acid type B receptor subunit 1)
- GAD1 (glutamate decarboxylase 1)
- GAD2 (glutamate decarboxylase 2)
- SYN1 (synapsin I)
- AK5 (adenylate kinase 5)
- AMPH (amphiphysin)
- ENO1 (enolase 1)
- EPB41L2 (erythrocyte membrane protein band 4.1 like 2)
- GRM5 (glutamate metabotropic receptor 5)
- SH2D1A (SH2 domain containing 1A)
- MOG (myelin oligodendrocyte glycoprotein)
- SOX1 (SRY-box transcription factor 1)
- THM (thymoma)
- BRSK2 (BR serine/threonine kinase 2)
- GDF15 (growth differentiation factor 15)
- TCL1B (TCL1 family AKT coactivator B)
- DPYSL4 (dihydropyrimidinase like 4)
- ARHGAP26 (Rho GTPase activating protein 26)
- PMPCA (peptidase, mitochondrial processing subunit alpha)
- SMUG1 (single-strand-selective monofunctional uracil-DNA glycosylase 1)
- FGF21 (fibroblast growth factor 21)
- ADAM22 (ADAM metallopeptidase domain 22)
- DPYSL5 (dihydropyrimidinase like 5)
- HT (Hashimoto thyroiditis)
- PCAT2 (prostate cancer associated transcript 2)
